Organism: Homo sapiens
Source: Probes & Drugs

Targets (4):
- PTGDR (prostaglandin D2 receptor): biochemical pActivity 5.14
- PTGIR (prostaglandin I2 receptor): cellular pActivity 4.24
- PTGDR2 (prostaglandin D2 receptor 2): antagonist; biochemical pActivity 7.89; cellular pActivity 7.5; drug target
- AKR1B1 (aldo-keto reductase family 1 member B): biochemical pActivity 6.26

Compound: timapiprant
